Gene set: PMC2912833__F3
Species: Homo sapiens
Database: Harmonizome dataset PFOCR Pathway Figure Associations 2023
Description: Generation of a biological network of genes of the most significant Canonical Pathways for the EF·CIF (Il10-/- vs (Pathway Figure Optical Character Recognition, )
Study: PMC2912833
Link: https://pfocr.wikipathways.org/figures/PMC2912833__F3.html
Set type: pathway

Genes (14):
ACADVL, ALDH2, CYP2C9, FABP3, FABP4, HLA-DMA, HLA-DMB, HLA-DOA, HMGCS2, IRF1, MAPK13, MFNG, PPARA, WARS1
